Organism: Homo sapiens
Source: DGIdb

Targets (6):
- HTR1A (5-hydroxytryptamine receptor 1A): agonist; ChEMBL, DTC
- HTR2C (5-hydroxytryptamine receptor 2C): inhibitor; ChEMBL
- MAPT (microtubule associated protein tau): DTC
- EHMT2 (euchromatic histone lysine methyltransferase 2): DTC
- CASP6 (caspase 6): DTC
- HTR2B (5-hydroxytryptamine receptor 2B): inhibitor; ChEMBL

Compound: METHYSERGIDE MALEATE
